# PMC9314667-Table 1.xlsx-Regulons-IRF9 IRF9

Organism: Homo sapiens
Source: Enrichr library Rummagene transcription factors
Set type: gene sets mined from supplementary tables of open-access papers
Resource: https://rummagene.com/

Genes (75):
ADPRHL1 CCDC68 CCNO CLASRP COL1A1 CTTNBP2NL DALRD3 DCP1A DOCK2 DTX3L F2RL1 FOXF1 H2AC4 H2AC8 H2BC5 HERC6 HSPA2 IFI35 IFIH1 IFIT1 IFIT1B IFIT3 IFITM1 IFITM3 IQCJ
IRF9 LDB2 MT1X MT2A MX1 MX2 MXRA8 NECTIN2 NGLY1 NUDT7 OASL PCDHGA12 PDE4B PIP4K2B PLCB1 PTPRN RAP2C RARB RGL2 RLF RPS4X RWDD4 SEC24C SEC31B SELENOP
SHFL SLC35D1 SMYD2 SNCG SQOR SYTL3 TFPI2 TRAF1 TRIM47 XAF1 XRRA1 ZBTB26 ZNF117 ZNF221 ZNF284 ZNF490 ZNF513 ZNF595 ZNF708 ZNF716 ZNF718 ZNF726 ZNF728 ZNF732 ZNF90

Study: PMC9314667
